Disease: neuronal ceroid lipofuscinosis 4
Species: Rattus norvegicus
Database: Alliance of Genome Resources disease annotations
Description: A neuronal ceroid lipofuscinosis that is characterized by autosomal dominant inheritance, onset of symptoms (psychiatric manifestations, seizures, cerebellar ataxia, and cognitive decline) in adulthood and has material basis in heterozygous mutation in the DNAJC5 gene on chromosome 20q13.
Identifier: DOID:0110720
Synonyms: autosomal dominant neuronal ceroid lipofuscinosis 4B; autosomal dominant neuronal ceroid lipofuscinosis 4B (Kufs type); CEROID LIPOFUSCINOSIS, NEURONAL, 4 (KUFS TYPE); CLN4B; CLN4B disease; DNAJC5-RELATED DISORDER
Parent terms: is a autosomal dominant disease; is a neuronal ceroid lipofuscinosis
Evidence codes: IEA electronic annotation

Associated genes (3):
- Dnajc5 (DnaJ heat shock protein family (Hsp40) member C5): implicated via orthology, IEA based on Csp (Dme), DNAJC5 (Hsa)
- Dnajc5g (DnaJ heat shock protein family (Hsp40) member C5 gamma): implicated via orthology, IEA based on Csp (Dme)
- Dnajc5b (DnaJ heat shock protein family (Hsp40) member C5 beta): implicated via orthology, IEA based on Csp (Dme)
